Organism: Schizosaccharomyces pombe
Source: PomBase single-locus phenotype annotations

Genes whose perturbation gives this phenotype (1):
- pom1 (DYRK family cell polarity protein kinase Pom1): pom1delta (deletion, microscopy) PMID:9573052

Phenotype: mislocalized septum, near new end
A septation phenotype observed in the vegetative growth phase of the life cycle in which a cell forms a septum closer to the new end of the cell (when the new end is not yet growing), instead of at the midpoint of the long axis.
Identifier: FYPO:0001391
Synonyms: abnormal septum location, near new end; abnormal septum position, near new end; asymmetric septum, near new end; asymmetrically located septum, near new end; mislocalised septum, near new end; mislocalized septum, near new end, during vegetative growth
Parent terms: is a mislocalized septum during vegetative growth; is a monoseptate
